Macrophages, Brain
Homo sapiens, singleCellBase

Subtypes: Brain resident macrophages; Cancer associated macrophages; CD73hi macrophages
Papers: Single-cell profiling of Human gliomas reveals macrophage ontogeny as a basis for regional differences in macrophage activation in the tumor microenvironment | Stem-cell-derived human microglia transplanted in mouse brain to study human disease | An Integrative Model of Cellular States, Plasticity, and Genetics for Glioblastoma | Immune profiling of Human tumors identifies CD73 as a combinatorial target in glioblastoma
Tissue: Brain

Markers, PMID 29262845 (1):
ITGAM

Markers, PMID 31659342 (2):
- CD163 (CD163 molecule)
- MRC1 (mannose receptor C-type 1)

Markers, PMID 31659342 (2):
MRC1 CD163

Markers, PMID 31327527 (6):
AIF1, CD14, CSF1R, FCER1G, FCGR3A, TYROBP

Markers, PMID 31873309 (6):
- ITGB5 (integrin subunit beta 5)
- CSF1R (colony stimulating factor 1 receptor)
- NT5E (5'-nucleotidase ecto)
- ITGAV (integrin subunit alpha V)
- CCR5 (C-C motif chemokine receptor 5)
- CCR2 (C-C motif chemokine receptor 2)
